Lordosis
Homo sapiens, Rat Genome Database disease ontology annotations

The anterior concavity in the curvature of the lumbar and cervical spine as viewed from the side. The term usually refers to abnormally increased curvature (hollow back, saddle back, swayback). It does not include lordosis as normal mating posture in certain animals ( = POSTURE + SEX BEHAVIOR, ANIMAL).

Identifier: DOID:9006496
Parent terms: is a Spinal Curvatures
Child terms with annotated genes: hypochondroplasia (1)
Evidence codes: ISO sequence orthology

Genes annotated directly (1):
- ACAN (aggrecan): ISO PMID:9192671

Further genes annotated to more specific terms (1):
- FGFR3 (fibroblast growth factor receptor 3)
